# PMC7657020 F3

Organism: Homo sapiens
Source: Enrichr library PFOCR Pathways 2023
Set type: genes read from a pathway figure of a published paper
Resource: https://pfocr.wikipathways.org/

Genes (40):
- ADAM10 (ADAM metallopeptidase domain 10)
- AKT1 (AKT serine/threonine kinase 1)
- ATP6V0C (ATPase H+ transporting V0 subunit c)
- C3AR1 (complement C3a receptor 1)
- CCND1 (cyclin D1)
- CD59 (CD59 molecule (CD59 blood group))
- CD59B
- CDC50A (cell division cycle 50 P4-ATPase accessory subunit A)
- CKAP4 (cytoskeleton associated protein 4)
- CMTM6 (CKLF like MARVEL transmembrane domain containing 6)
- CYBA (cytochrome b-245 alpha chain)
- CYBB (cytochrome b-245 beta chain)
- EGF (epidermal growth factor)
- EGFR (epidermal growth factor receptor)
- GAA (alpha glucosidase)
- HRAS (HRas proto-oncogene, GTPase)
- ITGAM (integrin subunit alpha M)
- ITGB2 (integrin subunit beta 2)
- MAK (male germ cell associated kinase)
- MAPK1 (mitogen-activated protein kinase 1)
- MAPK3 (mitogen-activated protein kinase 3)
- MAPK8 (mitogen-activated protein kinase 8)
- NFKB1 (nuclear factor kappa B subunit 1)
- NRAS (NRAS proto-oncogene, GTPase)
- PLD1 (phospholipase D1)
- RELA (RELA proto-oncogene, NF-kB subunit)
- RPS27A (ribosomal protein S27a)
- SNAP23 (synaptosome associated protein 23)
- SRC (SRC proto-oncogene, non-receptor tyrosine kinase)
- STAT3 (signal transducer and activator of transcription 3)
- STOM (stomatin)
- TNF (tumor necrosis factor)
- TOM1 (target of myb1 membrane trafficking protein)
- TP53 (tumor protein p53)
- UBA52 (ubiquitin A-52 residue ribosomal protein fusion product 1)
- UBA52-PS
- UBB (ubiquitin B)
- UBC (ubiquitin C)
- UBR4 (ubiquitin protein ligase E3 component n-recognin 4)
- VAMP8 (vesicle associated membrane protein 8)

Study: PMC7657020
